# CXXC5 (CXXC finger protein 5)

Organism: Homo sapiens
Source: ChEA3 tissue library, circulatory
Content: genes co-expressed with the factor in samples of this tissue

Co-expressed genes (300):
ADAMTS15, PDGFRB, LYNX1, NOTCH3, COXFA4L2, KCNS2, THBS2, SOCS5, DOK5, KAZALD1, LRP1, DRD1, FZD1, HTRA1, PKD2, CCDC8, ATP10A, SMIM14, HTR2B, CACNA1H, PKD1, LMO4, NID2, CYTH3, MDGA1,
EFS, SMARCD3, RP11-295K3.1, PTPN13, KCNK15, HSPB2-C11orf52, SNTB1, PPP1R3C, ATP8B2, PDE1A, SHISAL1, IER5L, FAIM2, ITGA7, FBLN2, SLIT3, CAMK2D, NRXN2, ARRDC4, SERPINE2, KANK2, THBS3, HMCN1, KCNMA1, B3GNT9,
F10, GREM2, NFASC, DAAM2, ITGBL1, MEST, OLFML1, COL6A3, VASN, SEMA5A, ZCCHC24, MFGE8, LZTS1, PDZRN3, FBN1, CGREF1, EPS8, NEO1, EPHB3, SOD3, SLC27A1, FAT1, THNSL2, OSR1, KIRREL1,
ADAMTS1, TMEM47, TRIB2, MYLK, SLC22A17, HSPB6, ARMC9, ARHGEF10L, SYNDIG1, ZSCAN18, ROR2, CACNA2D1, ZNF415, CSPG4, PKDCC, CPZ, PCDH18, GPR78, COL5A3, MXRA8, MRC2, OR13E1P, ERICH2, LMO7, PCYOX1,
MRGPRF, METRNL, PCOLCE2, COL6A2, RIMS4, CRLF1, GPC3, TLN2, EMILIN1, ALDH3B1, PRKD1, SERPINH1, TPD52L1, TBX2, HHIPL1, EMILIN2, PRUNE2, COPZ2, PDGFRA, PTPRS, RP11-420B22.2, PGM1, ITGA11, UNC13A, EDIL3,
GLIS3, TMEM119, EHBP1, IGIP, SEMA3B, SLC2A10, ASS1, TPCN1, COL8A2, PRDM6, LAMB2, SNX33, ZBTB47, INMT, ARMH4, COL1A2, ADAMTS2, FGF9, CDH11, JDP2, PNMA8B, SCUBE3, P2RX6, LCNL1, NIPAL3,
LAMA1, SDC2, MEIS3, VGLL3, PDE1C, AC073850.6, IRAG1, C1orf198, FRRS1, SNAI2, MCCD1P2, ADCY9, ITIH3, SSTR1, ADAMTSL4, IL34, CYBRD1, FZD2, NFIX, RP11-403I13.4, CXCL12, COL3A1, PLAC9, DIP2C, ZNF503,
ARHGEF40, DGKI, PRKG1, GPER1, LBH, PRKCA, CPEB2, PODNL1, HSPA12A, IGFBP5, VCAN, CPQ, SPEG, CHST3, SNED1, CHPF, ADCY6, KCND3, SUSD2, DDR2, ENPP2, ARHGAP35, NAP1L3, COL6A1, PAMR1,
SMIM10L2B, BST1, TUB, SLC12A4, PRRX1, GDF10, KCNQ5, TTC7A, TRPM3, HSD3B7, GGTLC4P, CLIP4, PSD3, PCDHGC3, PTGDS, ASAP3, NXPH4, HEATR5A, SPTBN4, SGPP1, ARHGEF25, CUX1, TNXB, HSPB2, SNX18,
ARL4D, EBF2, LGALS3BP, MRAS, OBSL1, ABCB6, PKD1P1, SESN3, OLFM2, GRIA3, PGRMC2, ITPR1, FAM20C, ASB5, CDON, SEMA3C, PREPL, PLPPR4, CD248, HEPH, CCDC80, OSMR, LURAP1L, STAC, GDF5,
HR, EXT1, PIGQP1, PCOLCE, BMPR1A, DSTYK, PRCD, ACAD11, RARG, ORMDL3, CSMD2, PENK, PSD2, LMCD1, HTR2A, EHD3, STAT2, GFPT1, PRPH2, GJC2, IFITM10, SV2A, WIPI1, LOXL4, GGT7,
FBLN1, LOXL3, GALNT5, CPA5, GFRA2, PROS1, OR7E28P, AC018735.1, MOXD1, FSTL3, MIB2, NOTCH2, TRH, TCEA3, PLCD1, RP11-395C17.1, SLC35F5, KCNE4, SYBU, SNX21, DYRK2, FAM8A1, RP11-49K24.9, PLPP3, POLR2M
